Gene set: casp2
Species: Homo sapiens
Database: Harmonizome dataset GeneRIF Biological Term Annotations
Description: caspase 2, apoptosis-related cysteine peptidase. This gene encodes a member of the cysteine-aspartic acid protease (caspase) family. Caspases mediate cellular apoptosis through the proteolytic cleavage of specific protein substrates. The encoded protein may function in stress-induced cell death pathways, cell cycle maintenance, and the suppression of tumorigenesis. Increased expression of this gene may play a role in neurodegenerative disorders including Alzheimer's disease, Huntington's disease and temporal lobe epilepsy. Alternatively spliced transcript variants encoding multiple isoforms have been observed for this gene. [provided by RefSeq, Jan 2011] (NCBI Entrez Gene Database, 835)
Set type: biological term
Association: gene-biological term associations from literature-supported statements describing functions of genes
Measurement: association by literature curation

Genes (6):
CASP2, CASP6, MAP2K4, RBM5, SREBF2, TP63
